Organism: Homo sapiens
Source: Gene Ontology annotations
Aspect: biological process
Evidence codes: IDA direct assay; IMP mutant phenotype

Genes annotated directly (1):
- CD300A (CD300a molecule): involved in, IMP PMID:22302738

Complexes and other annotated entities (1):
- Fibrinogen complex: involved in, IDA PMID:25789245

GO term: negative regulation of phagocytosis, engulfment
Any process that stops, prevents, or reduces the frequency, rate or extent of the internalization of bacteria, immune complexes and other particulate matter or of an apoptotic cell by phagocytosis.
Identifier: GO:0060101
Parent terms: is a negative regulation of phagocytosis; is a regulation of phagocytosis, engulfment; is a negative regulation of membrane invagination
Regulates: negatively regulates phagocytosis, engulfment
